Organism: Homo sapiens
Source: DisGeNET, all sources
Class: Congenital Abnormality

Score 0.3 or more (3):
GDF5, BMPR1B, DMP1

Score 0.1 to 0.3 (1):
- GDF5-AS1 (GDF5 antisense RNA 1)

Score below 0.1, mostly text-mined (15):
- AKT1 (AKT serine/threonine kinase 1)
- BTC (betacellulin)
- GEM (GTP binding protein overexpressed in skeletal muscle)
- IL2 (interleukin 2)
- KIR2DL3 (killer cell immunoglobulin like receptor, two Ig domains and long cytoplasmic tail 3)
- KIR3DL1 (killer cell immunoglobulin like receptor, three Ig domains and long cytoplasmic tail 1)
- LAMB3 (laminin subunit beta 3)
- MGAT3 (beta-1,4-mannosyl-glycoprotein 4-beta-N-acetylglucosaminyltransferase)
- MUC1 (mucin 1, cell surface associated)
- ENPP3 (ectonucleotide pyrophosphatase/phosphodiesterase 3)
- SI (sucrase-isomaltase)
- MGAM (maltase-glucoamylase)
- KAT8 (lysine acetyltransferase 8)
- MIR122 (microRNA 122)
- UCA1 (urothelial cancer associated 1)

Disease: Brachydactyly type C
UMLS: C1862103
